Relations of Homo sapiens TM9SF3 in curated interaction databases, through Pathway Commons

TM9SF3 interacts with ACAD9 (BioGRID) [PMID 32877691]; ACE2 (BioGRID) [PMID 34709727]; ADRB2 (BioGRID) [PMID 23798571]; AKAP1 (BioGRID) [PMID 34079125]; ANPEP (BioGRID) [PMID 34709727]; APOO (BioGRID) [PMID 32877691]; APP (IntAct/BioGRID) [PMID 25959826]; ARF6 (BioGRID) [PMID 34079125]; ATF2 (BIND) [PMID 15546613]; ATG2A (IntAct) [PMID 31412244]; ATP1B1 (BioGRID) [PMID 33961781]; ATP2A1 (BioGRID) [PMID 34079125]; AUH (BioGRID) [PMID 32877691]; BIRC3 (BioGRID) [PMID 30948266]; BSG (BioGRID) [PMID 34709727]; C11orf52 (BioGRID) [PMID 34079125]; CACFD1 (BioGRID) [PMID 33961781]; CANX (BioGRID) [PMID 35271311]; CCNF (BioGRID) [PMID 36114006]; CDC42 (BioGRID) [PMID 31871319]; CFTR (IntAct/BioGRID) [PMID 26618866, 36012204]; CLEC2D (BioGRID) [PMID 33961781]; CLN6 (IntAct) [PMID 30177828]; CLPP (BioGRID) [PMID 32628020]; CMKLR1 (BioGRID) [PMID 33961781].
TM9SF3 interacts with COPE (BioGRID) [PMID 35271311]; COX8A (BioGRID) [PMID 34079125]; CRELD1 (BioGRID) [PMID 33961781]; CTNNB1 (BIND) [PMID 15592430, 15829968]; CUL3 (BioGRID) [PMID 35563538]; DPP4 (BioGRID) [PMID 34709727]; DUSP7 (BioGRID) [PMID 28675297]; E2F1 (BIND) [PMID 10766737, 11799067]; E2F3 (BIND) [PMID 10766737]; E2F4 (BIND) [PMID 10766737, 11799067, 15525513, 15782160]; EFNB2 (BioGRID) [PMID 33961781]; EGFR (BioGRID) [PMID 24797263]; EGLN3 (BioGRID) [PMID 26972000]; ELAVL1 (BioGRID) [PMID 19322201]; ELOVL5 (BioGRID) [PMID 34079125]; EPHB2 (IntAct/BioGRID) [PMID 35384245]; ESR1 (IntAct/BioGRID) [PMID 31527615]; FAF2 (BioGRID) [PMID 26389662]; FOXJ1 (IntAct/BioGRID) [PMID 25609649]; FURIN (BioGRID) [PMID 34709727]; GDPD5 (BioGRID) [PMID 33961781]; GJD3 (BioGRID) [PMID 34079125]; GP5 (BioGRID) [PMID 33961781]; HNRNPH1 (BioGRID) [PMID 26760575]; HSCB (IntAct/BioGRID) [PMID 28380382].
TM9SF3 interacts with HTR2C (IntAct/BioGRID) [PMID 28514442, 33961781]; ICAM2 (BioGRID) [PMID 33961781]; IFITM3 (IntAct/BioGRID) [PMID 30833792, 34709727]; IL2RA (BioGRID) [PMID 33961781]; ISG15 (BioGRID) [PMID 33024031]; JUN (BIND) [PMID 15546613, 16007074]; KAT5 (BIND) [PMID 15829968]; KCNE1 (BioGRID) [PMID 33961781]; LAMTOR1 (BioGRID) [PMID 34079125]; LMBR1L (BioGRID) [PMID 31073040]; LONP1 (BioGRID) [PMID 32877691]; LPAR1 (BioGRID) [PMID 33961781]; LRRC59 (BioGRID) [PMID 34079125]; LRRK2 (IntAct) [PMID 31046837]; LRRN4CL (BioGRID) [PMID 33961781]; MBD2 (BIND) [PMID 14633992]; MBD3 (BIND) [PMID 14633992]; MFSD4A (BioGRID) [PMID 33961781]; NPHP1 (IntAct/BioGRID) [PMID 26638075]; NR2C2 (BioGRID) [PMID 30463901]; NR3C1 (BioGRID) [PMID 31182584]; NRF1 (BIND) [PMID 15525513]; NRP1 (BioGRID) [PMID 34709727]; NUP35 (BioGRID) [PMID 32344865]; OPRL1 (BioGRID) [PMID 33961781].
TM9SF3 interacts with OTULIN (BioGRID) [PMID 36398858]; P2RY1 (BioGRID) [PMID 33961781]; P2RY12 (IntAct/BioGRID) [PMID 28514442, 33961781]; P2RY2 (BioGRID) [PMID 33961781]; P2RY6 (IntAct/BioGRID) [PMID 30833792]; PLD3 (BioGRID) [PMID 35007762]; PLD4 (BioGRID) [PMID 35007762]; PLEKHA4 (BioGRID) [PMID 31091453]; POMK (IntAct/BioGRID) [PMID 32707033]; PRKN (BioGRID) [PMID 35256949, 35509820]; RAB1B (BioGRID) [PMID 35271311]; RAC1 (BioGRID) [PMID 31871319]; RAC2 (BioGRID) [PMID 31871319]; RAF1 (IntAct/BioGRID) [PMID 31980649]; RBL2 (BIND) [PMID 15525513]; RBM47 (BioGRID) [PMID 29395067]; RHOA (BioGRID) [PMID 31871319]; RHOB (BioGRID) [PMID 31871319]; RHOF (BioGRID) [PMID 31871319]; RHOH (BioGRID) [PMID 31871319]; RHOJ (BioGRID) [PMID 31871319]; RNF128 (BioGRID) [PMID 32614325]; RNF4 (BioGRID) [PMID 29180619]; RPN1 (BioGRID) [PMID 34079125]; RUVBL2 (BIND) [PMID 15829968].
TM9SF3 interacts with S1PR1 (BioGRID) [PMID 33961781]; S1PR4 (BioGRID) [PMID 33961781]; SACM1L (BioGRID) [PMID 35271311]; SERPINB13 (BIND) [PMID 15829968]; SLC15A3 (IntAct/BioGRID) [PMID 30833792]; SLC16A11 (IntAct) [PMID 28666119]; SLC22A18 (BioGRID) [PMID 33961781]; SLC25A51 (BioGRID) [PMID 32877691]; SLC2A8 (BioGRID) [PMID 33961781]; SLC35E1 (BioGRID) [PMID 35271311]; SLC35F2 (BioGRID) [PMID 33961781]; SPPL2B (BioGRID) [PMID 33961781]; STAU1 (BioGRID) [PMID 30948266]; STOM (IntAct/BioGRID) [PMID 27173435]; SYVN1 (BioGRID) [PMID 31056421]; TACO1 (BioGRID) [PMID 32877691]; TACR1 (BioGRID) [PMID 33961781]; TAF1 (BIND) [PMID 15988478]; TCTN3 (IntAct/BioGRID) [PMID 26638075]; TGOLN2 (BioGRID) [PMID 35696571]; TMEM41B (BioGRID) [PMID 30352685]; TMPRSS11B (BioGRID) [PMID 33961781, 34709727]; TMPRSS4 (BioGRID) [PMID 34709727]; TP53 (BioGRID) [PMID 32807901]; TP63 (BIND) [PMID 15944736].
TM9SF3 interacts with TRIM25 (BioGRID) [PMID 29117863]; TRIM67 (BioGRID) [PMID 36215168]; TSPAN15 (BioGRID) [PMID 33961781]; TYRO3 (IntAct/BioGRID) [PMID 35384245]; UNC93B1 (IntAct/BioGRID) [PMID 21903422, 30833792]; UPK2 (BioGRID) [PMID 33961781]; ZFPL1 (BioGRID) [PMID 34079125]; ZRANB1 (BioGRID) [PMID 35944360].